Gene set: HEC-1
Species: Homo sapiens
Database: Enrichr library DepMap CRISPR GeneDependency CellLines 2023
Set type: genes whose CRISPR knockout reduces the fitness of a cancer cell line
Resource: https://depmap.org/

Genes (189):
ADAM11 AGAP2 AGAP9 AHCYL1 ALDOC ALG10B ALX3 ARID2 ARMC5 ASIC1 ASNS ASS1 BECN1 BET1 BMF BRD2 CA5A CACNB3 CAND1 CARM1 CCDC184 CDC25A CEND1 CIMAP3 CNN2
CPAP CTAGE9 CXADR CYFIP1 DCTN1 DDN DIP2B DLST DNAJA1 DPY30 EEF1A1 EIF2AK4 EPOP FAR2 FBXO42 FCGR1A FERMT2 FGFR1OP2 FIS1 FKBP1A GCN1 GJA3 GMNN GOLGA6L6 GOLGA8N
GOT2 GRAP GSDMA H1-7 HMGN1 HNF1B HNRNPA1L2 INTS4 ITGAV KGD4 KIF18B KLHL11 KMT2A KMT2D KRAS KRT8 KRTAP19-3 KRTAP21-1 KRTAP4-3 KRTAP5-3 LCE1B LCE1F LCE2C LIN54 LRRC37A2
LRRC37B LSM12 MAPRE1 MARCHF9 MBTPS2 MED7 MIX23 MKRN1 MPHOSPH8 MT1G MT2A MZT2A NACA2 NDUFB1 NFATC2IP NFE2L3 NFYA NIPBL NPEPPS NPM1 NSMCE2 NSRP1 NUP35 NUP58 NXT1
OR10C1 OR1E2 OR4C46 OR4N2 OR6C6 PAX8 PC PCNP PDCL3 PF4 PHF12 PIK3CA PIK3R4 PKN2 PNISR PNKP POM121 POT1 POTEH PPY PRCC PRKAG1 PRRC2A PRUNE1 PSRC1
PTK2 RABGEF1 RABL2A RBM10 RCOR2 RFC1 RGPD4 RHOA RPL13A RPL15 RPL21 RPL23A RPL35A RPL36A RPL6 RPL7L1 RPS10 RPS2 RPSA RRN3 RSPH9 SAP130 SCG5 SCNM1 SETDB1
SHLD2 SINHCAF SLC2A1 SMARCD1 SMG1 SNRPD3 SOCS5 SOWAHC SPAG5 SPRR1B SSBP3 SUMO2 SYNCRIP TAF13 THRAP3 TIMM8A TMSB10 TMT1A TSC2 TSGA10IP TSPYL5 TUBB4B TWF1 UBAP2L UBB
UBC UBE2V1 UBIAD1 UNC119 USP14 VCF2 VTI1B WDR36 WDR70 WNT1 YJEFN3 YWHAZ ZFAND5 ZNF593
